# bladder-urethra transition zone

Organism: Mus musculus
Source: Alliance of Genome Resources curated wild-type expression
Aspect: anatomical structure

The bladder-urethra transition zone (syn: bladder-urethra junction) (TS:22-TS:28) is comprised of epithelium and mesenchyme of bladder-urethra transition zone. The zone or region located where the bladder neck meets the urethra/pelvic urethra, marking the junction where these two different epithelia meet (urothelium of bladder and epithelium of pelvic urethra). It is similar to transitional zones in other organs, such as the female cervix and the Z-line in the oesophagus. It is located close to where the nephric duct attaches to the urogenital sinus. Part of the urogenital sinus (to TS:26) and part of the urinary system. Use these terms to annotate expression in the epithelium or mesenchyme where the bladder meets the pelvic urethra, when the tissue cannot be identified as being either part of the bladder or part of the pelvic urethra.

Genes expressed here (7):
- Foxa2 (forkhead box A2): (TS23, immunohistochemistry)
- Gpa33 (glycoprotein A33 transmembrane): (TS28, immunohistochemistry) PMID:10960348
- Isl1 (ISL1 transcription factor, LIM/homeodomain): (TS23, immunohistochemistry)
- Krt5 (keratin 5): (TS23, immunohistochemistry)
- Nos1 (nitric oxide synthase 1, neuronal): (TS27, RT-PCR) PMID:30885509
- Trp63 (transformation related protein 63): (TS23, immunohistochemistry)
- Upk3a (uroplakin 3A): (TS23, immunohistochemistry)

Further genes annotated to more specific terms (3):
Cdh1, Krt13, Serpinb2

Identifier: EMAPA:36332
Parent terms: part of urinary system; part of urogenital sinus; part of lower urinary tract
Child terms with annotated genes: epithelium of bladder-urethra transition zone (5)
